Disease: Mendelian susceptibility to mycobacterial diseases due to complete RORgamma receptor deficiency
Species: Homo sapiens
Database: Orphanet rare diseases and associated genes
Description: A rare primary immunodeficiency characterized by increased susceptibility to infections with candida albicans and weakly pathogenic mycobacteria, such as mycobacterium bovis. Patients present in infancy with chronic mucocutaneous candidiasis of varying severity, disseminated mycobacterial disease, absence of palpable axillary and cervical lymph nodes, reduced thymus size, and variable hepatosplenomegaly. The immunological phenotype comprises mild T-cell lymphopenia, absence of type 1 natural killer T-cells and mucosal-associated invariant T-cells, and low levels of type 3 innate lymphoid cells.
Identifier: ORPHA:477857
Parent terms: is a Autosomal recessive mendelian susceptibility to mycobacterial diseases due to a complete deficiency

Associated genes (1):
- RORC (RAR related orphan receptor C): disease-causing germline mutation(s), PMID:26160376
